Organism: Homo sapiens
Source: MSigDB 2026.2.Hs, Human Phenotype Ontology

Members (5):
BMP6 PIGA STAB1 TFR2 TMPRSS6

Gene list: HP_ABNORMAL_CIRCULATING_HEPCIDIN_CONCENTRATION
Abnormal circulating hepcidin concentration. Any deviation from the normal concentration of hepcidin in the blood circulation. [https://orcid.org/0000-0002-0736-9199, PMID:16450011]
Exact source: HP:0031875
